Organism: Schizosaccharomyces pombe
Source: Gene Ontology annotations
Aspect: cellular component
Evidence codes: IBA biological aspect of ancestor; IC inferred by curator; IEA electronic annotation; ISO sequence orthology

Genes annotated directly (3):
- alg13 (N-acetylglucosaminyldiphosphodolichol N-acetylglucosaminyltransferase Alg13): part of, IC; IEA
- alg14: part of, IBA
- gpt2 (UDP-N-acetylglucosamine--dolichyl-phosphate N-acetylglucosaminephosphotransferase): part of, ISO

GO term: UDP-N-acetylglucosamine transferase complex
A multienzyme, heterooligomeric complex involved in dolichyl-linked oligosaccharide synthesis. In yeast the complex is composed of Alg7p, which catalyzes the first step (GlcNAc1-PP-Dol from dolichol-phosphate and UDP-GlcNAc), and Alg13p plus Alg14p, the catalytic and anchoring subunits respectively, which together catalyze the second step (GlcNAc2-PP-dolichol from GlcNAc1-PP-Dol and UDP-GlcNAc) of dolichyl-linked oligosaccharide synthesis.
Identifier: GO:0043541
Parent terms: is a transferase complex, transferring phosphorus-containing groups; is a membrane protein complex; is a endoplasmic reticulum protein-containing complex; part of endoplasmic reticulum membrane
